Organism: Mus musculus
Source: MSigDB 2026.2.Mm, Mammalian Phenotype Ontology

Members (11):
- Pthlh (parathyroid hormone-like peptide)
- Mcrip1 (MAPK regulated corepressor interacting protein 1)
- Rcn3 (reticulocalbin 3, EF-hand calcium binding domain)
- Hspa5 (heat shock protein family A (Hsp70) member 5)
- Hoxa5 (homeobox A5)
- Fstl1 (follistatin-like 1)
- Hsd11b1 (hydroxysteroid 11-beta dehydrogenase 1)
- Irx1 (Iroquois homeobox 1)
- Pcnt (pericentrin (kendrin))
- Ctsh (cathepsin H)
- Nkx2-1 (NK2 homeobox 1)

Gene set: MP_DECREASED_SURFACTANT_SECRETION
decreased production or release from pneumocytes of surfactant, a phospholipid present in the lungs that controls surface tension in the alveoli
Exact source: MP:0010993
